# Top 500 upregulated genes in mouse D2 cardiomyocytes with SARS-CoV-2 infection from GEO GSE162113

Organism: Mus musculus
Source: Enrichr library COVID-19 Related Gene Sets 2021
Set type: gene sets from coronavirus studies: infection signatures, host interactors and screen hits
Resource: https://maayanlab.cloud/covid19/

Genes (477):
Rhob, Nfkbia, Nuak2, Gadd45b, Thap1, Hbegf, Sertad2, Lum, WASHC2A, Net1, Bach2, Dnajb4, Pum1, Mme, Celsr3, Crebbp, Zeb2, Bmp10, Srsf3, Ell, Rsf1, Adamts15, Ccdc80, Ddx39a, Cdc14a,
Rara, Tmem39b, Mex3b, Ddx3x, Loxl2, Serpine2, Jmjd1c, Arid5b, Rasd1, Nr4a3, Col5a1, Ankrd1, Zfp281, Ina, Klf11, Socs3, Lrrc1, Fndc3b, Ahctf1, Setd2, Prdm1, Rbm15, Pxdc1, Phlpp1, Rnd1,
Sox4, Rnd3, Lats1, Hmox1, Spsb1, Maml2, Epop, Zfp217, Hivep1, Tfpi, Olr1, Cdc42ep2, Prag1, Bdnf, Plk2, Iqgap1, Tigd3, Dip2b, Col3a1, ZNF619, Rab33b, Pelo, Dyrk1a, Pan3, Ets1,
Frmd6, Kdm2a, Chd1, Brd2, Msx2, Trappc8, Itga1, Errfi1, Ywhah, Arg2, Epas1, Fzd7, Mtfr2, Dlk1, Swap70, Npc1l1, Pcdh18, Dlc1, Fam193a, Bach1, Irs2, Sirt1, Ppp1r15a, Tnrc6a, Cdk5r1,
Csf1, Ccnl1, Pdgfrb, Egr2, Map3k1, Rad21, Prkd2, Klf10, Osmr, Grb7, Zc3h12a, Trpc4, Epha2, Lima1, Znfx1, Tmsb4x, Rel, Amotl1, Dcun1d3, Flt1, Abl2, Cpa4, Gpat3, Ythdc1, Phlpp2,
Setbp1, Snip1, Atf4, Med13l, Zfp335, Cenpl, Fbxl3, F2rl1, Faf2, Zbtb10, Myc, Cspp1, Rhou, Lasp1, Mex3c, Ythdf1, Mamdc2, Cdkn1b, Slc38a2, Spry2, Ppp4r2, Rasgef1b, Slc20a1, Ext1, Zfp36,
Lif, Bambi, Sack1g, Tgif1, Hivep2, Pip5k1a, Lox, Col1a1, Crebrf, Smurf1, Nab2, Nop2, Mafb, Kansl1l, Fos, Nuak1, Cxcr1, Stx11, Fam43a, Tgfb1, Dkk1, Fhl1, Zfp36l2, Cdkn2b, Zc3h4,
Crk, Junb, Col12a1, Itga3, Sik3, Lins1, Zbtb11, Mep1b, Tle4, Pla2g4c, Pear1, Creb5, Gja1, LRRC37B, Nfkbiz, Atg2b, Myo10, Gdf15, Klf4, Bag3, Camsap2, Tob2, Six4, Icam1, Atg3,
Efna1, Slc25a25, Mcoln1, Sgk1, Id1, Flcn, Nfkbie, YY1AP1, Dusp16, Plk3, Actg1, Sparc, Id4, Ccdc89, Setd1a, Brpf1, Kmt2a, Nedd9, Cxcr4, Klhl15, Serpine1, Fn1, Thoc6, Vcpip1, Diaph3,
Spen, Rbbp6, Csrnp1, Cemip, Cep170, Mn1, Rfx3, Ell2, Gatad2b, Rnf111, Baz1a, Thbs1, Tnfaip3, Epc1, Axin2, Spred2, Filip1l, Ep300, Ino80, Cwc25, Sqstm1, Dnajb1, Klf5, Adm, Krt18,
Cavin1, Clcn6, Dusp1, Tfe3, Fbxw7, Akirin2, Dusp10, Vps11, Npy1r, Btla, Ifrd1, Syngap1, Slc7a5, Ier5l, Flrt3, Ptp4a1, Ier5, Snx16, Atp7b, Serpinb9, Shroom2, Sec24a, Mepce, Rybp, Eif2ak3,
Helz, Maff, Gfra1, Zbtb2, Grem1, Tbc1d9, Dsc3, ZNF317, Id2, Tuft1, Smurf2, WASHC2C, Braf, Phlda1, Usp32, Foxo1, Klf6, Ccnd1, Nr1d1, Tet3, Nup153, Zbtb18, Bhlhe40, Chd7, Kat6a,
Usp53, Nfe2l2, Gpbp1, Hexim1, Mmp14, Il11, Smad7, Ehd2, Atf3, Crim1, Phip, Kansl1, Ubl3, Clk4, Atad5, Stx3, Slc2a3, Scaf4, Hspa1b, Jun, Ythdf3, Msl2, Slc3a2, Rspo2, Crtc2,
Ptch1, Ddx20, Spred1, Ptbp1, Lsmem1, Ppp1r18, Pdzd8, Uvrag, Tubb2b, Etv3, Tiam2, Bcl6, Taf4b, Efnb2, Nufip2, Mest, Edem1, Dusp14, Bmp4, Lrig3, Gpr176, Mycl, Gadd45a, Asxl1, Cdc42ep1,
Ddit3, Cnnm2, Pard6b, Syt16, Fosb, Nfil3, Cdr2, Pcdh10, ZNF34, Nnmt, Svep1, Sat1, Amotl2, P3h2, Gpr19, Pdgfra, Peli1, Zfp143, Fbn1, Gdf7, Prpf38b, Usp38, Zswim6, Aen, Selplg,
Srrt, Nectin2, Rgs2, Phf8, Zbtb21, Clk1, Ddit4, Efemp1, Traf4, Zcchc8, Basp1, Ugcg, Col1a2, Prkg1, Ddr2, Anxa1, Frzb, Tfpi2, Kbtbd8, Apbb2, Per1, Oser1, Rnf152, Fosl2, Synpo,
Hspa2, Per2, Cdkn2aip, Creb3l1, Rragc, Foxn2, Chd2, Tagln, Col11a1, Ip6k3, Sytl2, Lats2, Lemd3, Epc2, Gpr37, Ier2, Arl4c, Rapgef2, Irf2bp2, Rasl11a, Edn1, Kirrel1, HLA-B, Cep85l, Tagln2,
Ciart, Zfx, Rlf, Hes1, Ncan, Topors, Igfbp3, Tspyl2, Ptpn14, Col6a3, Aff4, Kmt2c, Ip6k1, Gadd45g, Pim1, Tgfbi, Nfkb2, Sh2b3, Fstl3, Mier1, Crkl, Ints6, Smcr8, Lcat, Skil,
Inhba, Kmt2e, Asns, Egr1, Spry4, Cry1, Ppm1d, Pnrc1, Mxd1, Relb, Tle3, Tsc1, Mtmr3, Nr4a1, ERVH48-1, Nr1d2, TNFRSF10D, Pappa, Herpud1, Flnb, Ppp1r10, Igf2, Arid4b, Notch1, Tef,
Rsrc2, Gdf6

Study: GSE162113
